Organism: Homo sapiens
Source: miEAA, NPInter mature

microRNAs (12):
hsa-miR-139-3p, hsa-miR-186-3p, hsa-miR-216a-3p, hsa-miR-29a-5p, hsa-miR-29b-2-5p, hsa-miR-378a-5p, hsa-miR-378c, hsa-miR-378d, hsa-miR-422a, hsa-miR-582-3p, hsa-miR-758-3p, hsa-miR-9-5p

microRNA set: NONHSAG049094
